Organism: Candidozyma auris
Source: Gene Ontology annotations
Aspect: cellular component
Evidence codes: IEA electronic annotation

Genes annotated directly (2):
- CJI97_003596: part of, IEA
- CJI97_004207: part of, IEA

GO term: signal peptidase complex
A protein complex that is located in the endoplasmic reticulum membrane and cleaves the signal sequence from precursor proteins following their transport out of the cytoplasmic space.
Identifier: GO:0005787
Parent terms: is a membrane protein complex; is a endoplasmic reticulum protein-containing complex; is a serine-type endopeptidase complex; part of endoplasmic reticulum membrane
